Rett syndrome
Homo sapiens, Enrichr library Rare Diseases GeneRIF ARCHS4 Predictions

Set type: genes associated with a disease
Resource: https://www.ncbi.nlm.nih.gov/gene/about-generif

Genes (200):
PKD1, SNPH, BSN, CORO2B, ARPP21, GALNT17, KIAA0513, RP5-1187M17.10, GAS7, AGAP2, ATP2B2, PREPL, SYN1, RBFOX1, NFASC, JPH3, NGEF, RIMS3, BRSK1, CHD5, CALM3, DTNA, ADGRB2, AKAP11, DLG2,
TMOD2, OLFM1, SLC6A17, UNC13A, KCNJ9, PPP2R2C, SEPTIN3, SYN2, ABCA2, SLC17A7, FAM131B, NCS1, KIF1A, PRRC2B, ASPNAT, NPTXR, DNM1, MTCL2, SLC1A2, CPLX1, SYT1, CEND1, GABRD, ZBTB18, RASGRF1,
SNAP25, UNC5A, KIF5A, PAFAH1B1, RPH3A, SLC8A2, CLSTN3, CTNND2, SPTBN4, TPPP, NCDN, SV2A, PRKAR1B, KCNS1, NRXN1, PDZD4, MPPED1, GRIA2, SLC6A1, SCD5, THRA, GPRC5B, GRIN1, SV2B, GRIN2A,
ATP2B3, NDRG2, PSD3, MCF2L, PHYHIP, STXBP1, MAPK8IP2, KIF3C, CAMK2A, ADAM11, DLGAP1, ADGRL1, SCN2A, SYP, CHN1, DNAJC6, DIRAS1, FBXL16, CPLX2, VAMP2, PAQR6, SCAMP5, SULT4A1, TUBB4A, RAPGEF4,
MYO5A, FAM168A, CAMK2B, NCAM1, MTURN, YWHAH, CAMKK2, KCNA2, CLASP2, KIF1B, TMEM59L, MAPRE3, EPB41L1, ARHGAP21, VSNL1, PPP3R1, SYNGR1, ADCY1, AK5, HCN2, SPTAN1, SHC3, PCDHGC5, SNAP91, PSD,
KCNJ4, ATP9A, ATP1B2, MAP2, APBA1, CABP1, PNMA8B, PPFIA4, CA11, FAM163B, CLIP3, PACSIN1, KCNQ2, NRXN2, LGI3, CHRM1, GDI1, APLP1, LONRF2, STX1B, ATP6V0A1, NAPB, APC, ANK2, WDFY3,
DLG4, SYT11, B3GAT1, CADM2, MAPT, CALM1, CASKIN1, KCNC1, CADM3, KALRN, PI4KA, RAB6B, NDRG4, FAIM2, TMEM151B, ATP1A3, YWHAG, LYNX1, ADAM22, DNM3, PHF24, SNCB, SLC22A17, SPTBN1, DCLK1,
GABRA1, AGAP1, MAP1A, DOCK3, IDS, MAPK8IP1, KCNC3, GNAO1, ATP1A2, KCNT1, PEX5L, ENC1, HPCAL4, RAB3A, GABBR1, SEPTIN5, GRIN2B, DIRAS2, LMTK3, APBB1, ARNT2, HECTD4, RUNDC3A, SLC12A5, SCN2B
